GO term: fluoride export across plasma membrane
Species: Schizosaccharomyces pombe
Database: Gene Ontology annotations
Description: The directed movement of fluoride ions from inside of a cell, across the plasma membrane and into the extracellular region.
Identifier: GO:0140116
Parent terms: is a export across plasma membrane; is a fluoride transmembrane transport
Aspect: biological process
Evidence codes: IBA biological aspect of ancestor; IMP mutant phenotype

Genes annotated directly (2):
- fex2 (plasma membrane fluoride export channel Fex2): involved in, IMP PMID:27327046; IBA
- fex1 (plasma membrane fluoride export channel Fex1): involved in, IMP PMID:27327046; IBA
